# dynein-driven meiotic oscillatory nuclear movement

Organism: Candidozyma auris
Source: Gene Ontology annotations
Aspect: biological process
Evidence codes: IEA electronic annotation

Oscillatory movement of the nucleus involved in meiosis I. This oscillatory movement is led by an astral microtubule array emanating from the spindle pole body, and driven by the microtubule motor cytoplasmic dynein.

Genes annotated directly (1):
- B9J08_003387: acts upstream of or within, IEA

Identifier: GO:0030989
Synonyms: HNM; horsetail movement; horsetail nuclear movement
Parent terms: is a nuclear migration along microtubule; is a meiotic cell cycle process; part of meiosis I
